Pathway: Chagas disease pathway
Species: Homo sapiens
Database: Rat Genome Database Pathway Ontology annotations
Description: Trypanosoma cruzi is the causative agent of the Chagas disease, also known as the American trypanosomiasis, as it occurs primarily in poor areas of the Americas, mostly Central and South America. Infection interferes with a number of intracellular pathways and it appears to activate calcium signaling.
Identifier: PW:0001050
Synonyms: American trypanosomiasis pathway; Chagas' disease pathway; Chagas-Mazza disease pathway; South American trypanosomiasis pathway; Trypanosoma cruzi infection pathway
Parent terms: is a trypanosomiasis pathway
Evidence codes: IEA electronic annotation

Genes annotated directly: IEA from KEGG (104):
ACE, ADCY1, AKT1, AKT2, AKT3, BDKRB2, C1QA, C1QB, C1QC, C3, CALR, CASP8, CCL2, CCL3, CCL3L1, CCL3L3, CCL5, CD247, CD3D, CD3E, CD3G, CFLAR, CHUK, CXCL8, FADD,
FAS, FASLG, FOS, GNA11, GNA14, GNA15, GNAI1, GNAI2, GNAI3, GNAL, GNAO1, GNAQ, GNAS, IFNB1, IFNG, IFNGR1, IFNGR2, IKBKB, IKBKG, IL10, IL12A, IL12B, IL1B, IL2, IL6,
IRAK1, IRAK4, JUN, MAP2K4, MAPK1, MAPK10, MAPK11, MAPK12, MAPK13, MAPK14, MAPK3, MAPK8, MAPK9, MYD88, NFKB1, NFKBIA, NOS2, PIK3CA, PIK3CB, PIK3CD, PIK3CG, PIK3R1, PIK3R2, PIK3R3, PIK3R5,
PLCB1, PLCB2, PLCB3, PLCB4, PPP2CA, PPP2CB, PPP2R1A, PPP2R1B, PPP2R2A, PPP2R2B, PPP2R2C, PPP2R2D, RELA, SERPINE1, SMAD2, SMAD3, TGFB1, TGFB2, TGFB3, TGFBR1, TGFBR2, TICAM1, TLR2, TLR4, TLR6,
TLR9, TNF, TNFRSF1A, TRAF6
